# ingression involved in gastrulation with mouth forming second (GO:0055111)

Organism: Homo sapiens
Source: miEAA, GO Annotations indirect mature

microRNAs (12):
- hsa-miR-8485
- hsa-miR-6792-3p
- hsa-miR-3941
- hsa-miR-483-3p
- hsa-miR-4691-5p
- hsa-miR-329-3p
- hsa-miR-377-3p
- hsa-miR-603
- hsa-miR-488-5p
- hsa-miR-342-3p
- hsa-miR-335-5p
- hsa-miR-362-3p
